Organism: Homo sapiens
Source: miEAA, KEGG mature

microRNAs (1491):
hsa-let-7a-5p hsa-let-7b-5p hsa-let-7c-3p hsa-let-7c-5p hsa-let-7d-5p hsa-let-7e-5p hsa-let-7f-5p hsa-let-7g-5p hsa-let-7i-5p hsa-miR-1-3p hsa-miR-1-5p hsa-miR-100-5p hsa-miR-101-3p hsa-miR-101-5p hsa-miR-103a-3p hsa-miR-105-5p hsa-miR-106a-3p hsa-miR-106a-5p hsa-miR-106b-3p hsa-miR-106b-5p hsa-miR-107 hsa-miR-10a-3p hsa-miR-10a-5p hsa-miR-10b-3p hsa-miR-10b-5p
hsa-miR-1178-3p hsa-miR-1178-5p hsa-miR-1184 hsa-miR-1193 hsa-miR-1197 hsa-miR-1199-3p hsa-miR-1200 hsa-miR-1202 hsa-miR-1205 hsa-miR-1207-3p hsa-miR-1207-5p hsa-miR-122-5p hsa-miR-1225-3p hsa-miR-1228-3p hsa-miR-1229-3p hsa-miR-122b-3p hsa-miR-122b-5p hsa-miR-1233-5p hsa-miR-1237-5p hsa-miR-1238-5p hsa-miR-124-3p hsa-miR-124-5p hsa-miR-1243 hsa-miR-1244 hsa-miR-1245a
hsa-miR-1245b-3p hsa-miR-1248 hsa-miR-1251-5p hsa-miR-1252-3p hsa-miR-1252-5p hsa-miR-1253 hsa-miR-1255a hsa-miR-1255b-5p hsa-miR-1257 hsa-miR-125a-3p hsa-miR-125a-5p hsa-miR-125b-5p hsa-miR-126-3p hsa-miR-126-5p hsa-miR-1260b hsa-miR-1262 hsa-miR-1264 hsa-miR-1267 hsa-miR-1268a hsa-miR-1268b hsa-miR-127-5p hsa-miR-1271-5p hsa-miR-1272 hsa-miR-1273h-3p hsa-miR-1273h-5p
hsa-miR-1276 hsa-miR-1277-5p hsa-miR-128-3p hsa-miR-1281 hsa-miR-1285-3p hsa-miR-1287-3p hsa-miR-1288-3p hsa-miR-129-1-3p hsa-miR-129-2-3p hsa-miR-129-5p hsa-miR-1291 hsa-miR-1293 hsa-miR-1295b-5p hsa-miR-1296-3p hsa-miR-1296-5p hsa-miR-1297 hsa-miR-1298-5p hsa-miR-1301-3p hsa-miR-1301-5p hsa-miR-1303 hsa-miR-1304-3p hsa-miR-1304-5p hsa-miR-1305 hsa-miR-1306-5p hsa-miR-1307-3p
hsa-miR-130a-3p hsa-miR-130b-3p hsa-miR-130b-5p hsa-miR-132-3p hsa-miR-1321 hsa-miR-1322 hsa-miR-133a-3p hsa-miR-133b hsa-miR-134-5p hsa-miR-1343-3p hsa-miR-1343-5p hsa-miR-135a-3p hsa-miR-135b-3p hsa-miR-136-5p hsa-miR-137-3p hsa-miR-138-1-3p hsa-miR-138-2-3p hsa-miR-138-5p hsa-miR-139-5p hsa-miR-140-5p hsa-miR-141-3p hsa-miR-141-5p hsa-miR-142-3p hsa-miR-142-5p hsa-miR-143-3p
hsa-miR-143-5p hsa-miR-144-3p hsa-miR-144-5p hsa-miR-145-5p hsa-miR-146a-3p hsa-miR-146a-5p hsa-miR-146b-3p hsa-miR-146b-5p hsa-miR-1470 hsa-miR-147a hsa-miR-148a-3p hsa-miR-148a-5p hsa-miR-148b-3p hsa-miR-149-3p hsa-miR-149-5p hsa-miR-150-5p hsa-miR-151a-3p hsa-miR-151a-5p hsa-miR-151b hsa-miR-152-3p hsa-miR-153-5p hsa-miR-1537-5p hsa-miR-1538 hsa-miR-1539 hsa-miR-154-3p
hsa-miR-155-5p hsa-miR-15a-5p hsa-miR-15b-5p hsa-miR-16-1-3p hsa-miR-16-5p hsa-miR-17-3p hsa-miR-17-5p hsa-miR-181a-5p hsa-miR-181b-2-3p hsa-miR-181b-3p hsa-miR-181b-5p hsa-miR-181c-5p hsa-miR-181d-5p hsa-miR-182-5p hsa-miR-1825 hsa-miR-1827 hsa-miR-183-3p hsa-miR-183-5p hsa-miR-184 hsa-miR-185-3p hsa-miR-185-5p hsa-miR-186-3p hsa-miR-186-5p hsa-miR-188-3p hsa-miR-188-5p
hsa-miR-18a-3p hsa-miR-18a-5p hsa-miR-18b-3p hsa-miR-18b-5p hsa-miR-1908-3p hsa-miR-1908-5p hsa-miR-1909-3p hsa-miR-190a-3p hsa-miR-191-5p hsa-miR-1910-3p hsa-miR-1911-3p hsa-miR-1912-3p hsa-miR-1913 hsa-miR-1914-5p hsa-miR-1915-3p hsa-miR-192-3p hsa-miR-192-5p hsa-miR-193a-3p hsa-miR-193a-5p hsa-miR-193b-3p hsa-miR-193b-5p hsa-miR-194-5p hsa-miR-195-3p hsa-miR-195-5p hsa-miR-196a-3p
hsa-miR-196a-5p hsa-miR-196b-3p hsa-miR-196b-5p hsa-miR-197-3p hsa-miR-1972 hsa-miR-1976 hsa-miR-198 hsa-miR-199a-3p hsa-miR-199a-5p hsa-miR-199b-3p hsa-miR-199b-5p hsa-miR-19a-3p hsa-miR-19a-5p hsa-miR-19b-1-5p hsa-miR-19b-2-5p hsa-miR-19b-3p hsa-miR-200a-3p hsa-miR-200b-3p hsa-miR-200c-3p hsa-miR-200c-5p hsa-miR-202-3p hsa-miR-203a-3p hsa-miR-203a-5p hsa-miR-203b-3p hsa-miR-204-3p
hsa-miR-204-5p hsa-miR-205-3p hsa-miR-205-5p hsa-miR-2054 hsa-miR-206 hsa-miR-208a-3p hsa-miR-208a-5p hsa-miR-208b-3p hsa-miR-208b-5p hsa-miR-20a-3p hsa-miR-20a-5p hsa-miR-20b-5p hsa-miR-21-3p hsa-miR-21-5p hsa-miR-210-3p hsa-miR-211-3p hsa-miR-211-5p hsa-miR-2110 hsa-miR-2113 hsa-miR-2115-3p hsa-miR-2115-5p hsa-miR-2116-3p hsa-miR-2117 hsa-miR-212-3p hsa-miR-214-3p
hsa-miR-214-5p hsa-miR-215-5p hsa-miR-216a-3p hsa-miR-216a-5p hsa-miR-216b-3p hsa-miR-216b-5p hsa-miR-217-5p hsa-miR-218-1-3p hsa-miR-218-5p hsa-miR-219a-1-3p hsa-miR-219b-3p hsa-miR-22-3p hsa-miR-221-3p hsa-miR-221-5p hsa-miR-222-3p hsa-miR-222-5p hsa-miR-223-5p hsa-miR-224-3p hsa-miR-224-5p hsa-miR-2276-3p hsa-miR-2276-5p hsa-miR-2277-3p hsa-miR-2278 hsa-miR-2355-5p hsa-miR-2392
hsa-miR-23a-3p hsa-miR-23a-5p hsa-miR-23b-3p hsa-miR-23b-5p hsa-miR-24-3p hsa-miR-2467-3p hsa-miR-25-3p hsa-miR-25-5p hsa-miR-2681-5p hsa-miR-2682-5p hsa-miR-26a-5p hsa-miR-26b-5p hsa-miR-27a-3p hsa-miR-27a-5p hsa-miR-27b-3p hsa-miR-28-5p hsa-miR-2861 hsa-miR-2909 hsa-miR-296-3p hsa-miR-296-5p hsa-miR-297 hsa-miR-298 hsa-miR-299-3p hsa-miR-299-5p hsa-miR-29a-3p
hsa-miR-29b-1-5p hsa-miR-29b-3p hsa-miR-29c-3p hsa-miR-300 hsa-miR-301a-3p hsa-miR-301b-3p hsa-miR-302a-3p hsa-miR-302a-5p hsa-miR-302b-3p hsa-miR-302c-3p hsa-miR-302c-5p hsa-miR-302d-3p hsa-miR-302e hsa-miR-302f hsa-miR-3064-5p hsa-miR-3065-3p hsa-miR-3065-5p hsa-miR-3074-3p hsa-miR-30a-3p hsa-miR-30a-5p hsa-miR-30b-3p hsa-miR-30b-5p hsa-miR-30c-1-3p hsa-miR-30c-2-3p hsa-miR-30c-5p
hsa-miR-30d-3p hsa-miR-30d-5p hsa-miR-30e-3p hsa-miR-30e-5p hsa-miR-31-3p hsa-miR-31-5p hsa-miR-3118 hsa-miR-3119 hsa-miR-3120-3p hsa-miR-3121-3p hsa-miR-3122 hsa-miR-3123 hsa-miR-3124-3p hsa-miR-3125 hsa-miR-3126-5p hsa-miR-3127-5p hsa-miR-3128 hsa-miR-3129-3p hsa-miR-3130-5p hsa-miR-3133 hsa-miR-3134 hsa-miR-3135b hsa-miR-3136-3p hsa-miR-3136-5p hsa-miR-3139
hsa-miR-3140-3p hsa-miR-3143 hsa-miR-3145-5p hsa-miR-3148 hsa-miR-3149 hsa-miR-3150a-3p hsa-miR-3150b-3p hsa-miR-3152-3p hsa-miR-3153 hsa-miR-3155a hsa-miR-3155b hsa-miR-3157-3p hsa-miR-3157-5p hsa-miR-3158-5p hsa-miR-3159 hsa-miR-3160-3p hsa-miR-3160-5p hsa-miR-3163 hsa-miR-3169 hsa-miR-3170 hsa-miR-3173-3p hsa-miR-3175 hsa-miR-3178 hsa-miR-3179 hsa-miR-3180
hsa-miR-3180-3p hsa-miR-3183 hsa-miR-3184-3p hsa-miR-3187-3p hsa-miR-3187-5p hsa-miR-3190-3p hsa-miR-3191-5p hsa-miR-3192-5p hsa-miR-3193 hsa-miR-3194-3p hsa-miR-3196 hsa-miR-32-5p hsa-miR-3201 hsa-miR-3202 hsa-miR-320a-3p hsa-miR-320b hsa-miR-320c hsa-miR-320d hsa-miR-323a-5p hsa-miR-324-3p hsa-miR-324-5p hsa-miR-325 hsa-miR-326 hsa-miR-328-5p hsa-miR-329-3p
hsa-miR-329-5p hsa-miR-330-3p hsa-miR-330-5p hsa-miR-331-3p hsa-miR-335-5p hsa-miR-337-3p hsa-miR-338-3p hsa-miR-338-5p hsa-miR-339-5p hsa-miR-33a-3p hsa-miR-33a-5p hsa-miR-33b-5p hsa-miR-340-3p hsa-miR-340-5p hsa-miR-342-3p hsa-miR-345-3p hsa-miR-345-5p hsa-miR-346 hsa-miR-34a-3p hsa-miR-34a-5p hsa-miR-34b-3p hsa-miR-34b-5p hsa-miR-34c-5p hsa-miR-3529-3p hsa-miR-3605-5p
hsa-miR-3606-3p hsa-miR-3609 hsa-miR-361-3p hsa-miR-361-5p hsa-miR-3612 hsa-miR-3613-3p hsa-miR-3614-3p hsa-miR-3614-5p hsa-miR-3616-3p hsa-miR-3616-5p hsa-miR-3617-5p hsa-miR-3619-5p hsa-miR-362-3p hsa-miR-3622a-3p hsa-miR-3622b-3p hsa-miR-3622b-5p hsa-miR-363-3p hsa-miR-363-5p hsa-miR-3646 hsa-miR-3649 hsa-miR-3650 hsa-miR-3652 hsa-miR-3654 hsa-miR-3658 hsa-miR-3659
hsa-miR-365a-3p hsa-miR-365a-5p hsa-miR-365b-3p hsa-miR-365b-5p hsa-miR-3661 hsa-miR-3662 hsa-miR-3663-3p hsa-miR-3664-3p hsa-miR-3665 hsa-miR-3666 hsa-miR-3667-5p hsa-miR-3668 hsa-miR-367-3p hsa-miR-367-5p hsa-miR-3672 hsa-miR-3674 hsa-miR-3678-3p hsa-miR-3678-5p hsa-miR-3679-3p hsa-miR-3680-3p hsa-miR-3680-5p hsa-miR-3681-3p hsa-miR-3682-5p hsa-miR-3686 hsa-miR-3689a-3p
hsa-miR-3689b-3p hsa-miR-3689c hsa-miR-3689d hsa-miR-369-3p hsa-miR-3690 hsa-miR-3691-3p hsa-miR-3692-3p hsa-miR-3692-5p hsa-miR-370-3p hsa-miR-3714 hsa-miR-371a-5p hsa-miR-371b-3p hsa-miR-371b-5p hsa-miR-372-3p hsa-miR-372-5p hsa-miR-373-3p hsa-miR-373-5p hsa-miR-374a-3p hsa-miR-374a-5p hsa-miR-374b-3p hsa-miR-374b-5p hsa-miR-374c-5p hsa-miR-375-3p hsa-miR-376a-3p hsa-miR-376c-3p
hsa-miR-377-3p hsa-miR-377-5p hsa-miR-378a-3p hsa-miR-378a-5p hsa-miR-378b hsa-miR-378c hsa-miR-378d hsa-miR-378e hsa-miR-378f hsa-miR-378h hsa-miR-378i hsa-miR-379-3p hsa-miR-380-3p hsa-miR-381-3p hsa-miR-382-3p hsa-miR-383-3p hsa-miR-383-5p hsa-miR-384 hsa-miR-3908 hsa-miR-3909 hsa-miR-3910 hsa-miR-3914 hsa-miR-3915 hsa-miR-3916 hsa-miR-3924
hsa-miR-3925-5p hsa-miR-3927-3p hsa-miR-3927-5p hsa-miR-3928-3p hsa-miR-3929 hsa-miR-3934-5p hsa-miR-3936 hsa-miR-3937 hsa-miR-3938 hsa-miR-3941 hsa-miR-3942-3p hsa-miR-3942-5p hsa-miR-3944-5p hsa-miR-3972 hsa-miR-3976 hsa-miR-3978 hsa-miR-409-3p hsa-miR-410-3p hsa-miR-411-3p hsa-miR-411-5p hsa-miR-412-3p hsa-miR-421 hsa-miR-422a hsa-miR-423-3p hsa-miR-423-5p
hsa-miR-424-5p hsa-miR-425-3p hsa-miR-425-5p hsa-miR-4252 hsa-miR-4253 hsa-miR-4254 hsa-miR-4257 hsa-miR-4260 hsa-miR-4261 hsa-miR-4262 hsa-miR-4263 hsa-miR-4264 hsa-miR-4265 hsa-miR-4267 hsa-miR-4268 hsa-miR-4269 hsa-miR-4270 hsa-miR-4271 hsa-miR-4273 hsa-miR-4276 hsa-miR-4277 hsa-miR-4279 hsa-miR-4281 hsa-miR-4282 hsa-miR-4284
hsa-miR-4286 hsa-miR-4287 hsa-miR-4288 hsa-miR-4289 hsa-miR-429 hsa-miR-4290 hsa-miR-4291 hsa-miR-4292 hsa-miR-4295 hsa-miR-4296 hsa-miR-4297 hsa-miR-4301 hsa-miR-4306 hsa-miR-4307 hsa-miR-4310 hsa-miR-4311 hsa-miR-4314 hsa-miR-4317 hsa-miR-432-3p hsa-miR-4320 hsa-miR-4322 hsa-miR-4323 hsa-miR-4324 hsa-miR-4325 hsa-miR-4326
hsa-miR-4328 hsa-miR-4329 hsa-miR-433-3p hsa-miR-433-5p hsa-miR-4418 hsa-miR-4420 hsa-miR-4424 hsa-miR-4428 hsa-miR-4429 hsa-miR-4430 hsa-miR-4433a-3p hsa-miR-4433b-3p hsa-miR-4433b-5p hsa-miR-4434 hsa-miR-4436a hsa-miR-4436b-3p hsa-miR-4436b-5p hsa-miR-4438 hsa-miR-4439 hsa-miR-4441 hsa-miR-4446-5p hsa-miR-4447 hsa-miR-4448 hsa-miR-4451 hsa-miR-4452
hsa-miR-4455 hsa-miR-4458 hsa-miR-4463 hsa-miR-4464 hsa-miR-4465 hsa-miR-4467 hsa-miR-4468 hsa-miR-4469 hsa-miR-4470 hsa-miR-4471 hsa-miR-4472 hsa-miR-4473 hsa-miR-4475 hsa-miR-4477a hsa-miR-4478 hsa-miR-448 hsa-miR-4480 hsa-miR-4481 hsa-miR-4482-5p hsa-miR-4483 hsa-miR-4485-5p hsa-miR-4486 hsa-miR-4487 hsa-miR-4488 hsa-miR-4490
hsa-miR-4495 hsa-miR-4496 hsa-miR-4497 hsa-miR-4499 hsa-miR-449a hsa-miR-449b-3p hsa-miR-449b-5p hsa-miR-449c-5p hsa-miR-4500 hsa-miR-4504 hsa-miR-4505 hsa-miR-4506 hsa-miR-450a-2-3p hsa-miR-450b-3p hsa-miR-450b-5p hsa-miR-4510 hsa-miR-4513 hsa-miR-4514 hsa-miR-4516 hsa-miR-4517 hsa-miR-4519 hsa-miR-451a hsa-miR-451b hsa-miR-452-5p hsa-miR-4524a-5p
hsa-miR-4524b-3p hsa-miR-4524b-5p hsa-miR-4527 hsa-miR-4529-5p hsa-miR-4531 hsa-miR-4533 hsa-miR-4534 hsa-miR-4537 hsa-miR-4539 hsa-miR-454-3p hsa-miR-454-5p hsa-miR-455-3p hsa-miR-455-5p hsa-miR-4632-3p hsa-miR-4632-5p hsa-miR-4633-3p hsa-miR-4635 hsa-miR-4638-3p hsa-miR-4638-5p hsa-miR-4639-3p hsa-miR-4640-5p hsa-miR-4641 hsa-miR-4643 hsa-miR-4644 hsa-miR-4645-5p
hsa-miR-4646-3p hsa-miR-4646-5p hsa-miR-4648 hsa-miR-4649-3p hsa-miR-4650-3p hsa-miR-4652-3p hsa-miR-4654 hsa-miR-4655-3p hsa-miR-4658 hsa-miR-4659a-3p hsa-miR-4659b-3p hsa-miR-466 hsa-miR-4660 hsa-miR-4662a-5p hsa-miR-4666b hsa-miR-4667-3p hsa-miR-4668-5p hsa-miR-4671-3p hsa-miR-4672 hsa-miR-4673 hsa-miR-4675 hsa-miR-4676-3p hsa-miR-4678 hsa-miR-4680-5p hsa-miR-4681
hsa-miR-4682 hsa-miR-4684-5p hsa-miR-4685-3p hsa-miR-4686 hsa-miR-4687-5p hsa-miR-4688 hsa-miR-4689 hsa-miR-4690-3p hsa-miR-4691-3p hsa-miR-4691-5p hsa-miR-4692 hsa-miR-4694-3p hsa-miR-4695-3p hsa-miR-4695-5p hsa-miR-4697-5p hsa-miR-4698 hsa-miR-4700-3p hsa-miR-4701-3p hsa-miR-4703-3p hsa-miR-4703-5p hsa-miR-4706 hsa-miR-4708-5p hsa-miR-4709-3p hsa-miR-4713-3p hsa-miR-4713-5p
hsa-miR-4716-3p hsa-miR-4717-3p hsa-miR-4718 hsa-miR-4719 hsa-miR-4720-3p hsa-miR-4721 hsa-miR-4722-3p hsa-miR-4722-5p hsa-miR-4723-3p hsa-miR-4724-5p hsa-miR-4725-3p hsa-miR-4725-5p hsa-miR-4726-3p hsa-miR-4726-5p hsa-miR-4727-5p hsa-miR-4728-5p hsa-miR-4731-3p hsa-miR-4731-5p hsa-miR-4732-5p hsa-miR-4733-5p hsa-miR-4734 hsa-miR-4735-3p hsa-miR-4735-5p hsa-miR-4736 hsa-miR-4739
hsa-miR-4740-3p hsa-miR-4741 hsa-miR-4742-3p hsa-miR-4744 hsa-miR-4745-3p hsa-miR-4745-5p hsa-miR-4747-3p hsa-miR-4747-5p hsa-miR-4748 hsa-miR-4749-5p hsa-miR-4751 hsa-miR-4753-3p hsa-miR-4753-5p hsa-miR-4755-3p hsa-miR-4756-5p hsa-miR-4757-3p hsa-miR-4757-5p hsa-miR-4758-3p hsa-miR-4758-5p hsa-miR-4761-3p hsa-miR-4761-5p hsa-miR-4762-5p hsa-miR-4763-3p hsa-miR-4763-5p hsa-miR-4765
hsa-miR-4766-5p hsa-miR-4768-3p hsa-miR-4768-5p hsa-miR-4769-3p hsa-miR-4769-5p hsa-miR-4770 hsa-miR-4771 hsa-miR-4772-3p hsa-miR-4773 hsa-miR-4774-5p hsa-miR-4776-3p hsa-miR-4778-3p hsa-miR-4778-5p hsa-miR-4779 hsa-miR-4781-3p hsa-miR-4783-5p hsa-miR-4784 hsa-miR-4786-5p hsa-miR-4789-3p hsa-miR-4789-5p hsa-miR-4790-3p hsa-miR-4791 hsa-miR-4793-3p hsa-miR-4793-5p hsa-miR-4795-5p
hsa-miR-4796-3p hsa-miR-4797-3p hsa-miR-4797-5p hsa-miR-4798-3p hsa-miR-4799-5p hsa-miR-4801 hsa-miR-4804-3p hsa-miR-483-3p hsa-miR-483-5p hsa-miR-484 hsa-miR-485-5p hsa-miR-486-3p hsa-miR-486-5p hsa-miR-487a-3p hsa-miR-487b-3p hsa-miR-488-3p hsa-miR-489-3p hsa-miR-490-3p hsa-miR-490-5p hsa-miR-492 hsa-miR-493-5p hsa-miR-494-3p hsa-miR-495-3p hsa-miR-496 hsa-miR-497-3p
hsa-miR-497-5p hsa-miR-498-5p hsa-miR-4999-5p hsa-miR-499a-3p hsa-miR-499a-5p hsa-miR-499b-3p hsa-miR-5000-3p hsa-miR-5000-5p hsa-miR-5001-3p hsa-miR-5002-3p hsa-miR-5003-5p hsa-miR-5006-5p hsa-miR-5007-5p hsa-miR-5008-3p hsa-miR-5008-5p hsa-miR-5009-5p hsa-miR-500a-3p hsa-miR-501-3p hsa-miR-5010-3p hsa-miR-5011-3p hsa-miR-5011-5p hsa-miR-502-3p hsa-miR-503-5p hsa-miR-504-3p hsa-miR-504-5p
hsa-miR-505-3p hsa-miR-505-5p hsa-miR-506-3p hsa-miR-506-5p hsa-miR-507 hsa-miR-508-5p hsa-miR-5088-3p hsa-miR-5089-3p hsa-miR-509-3-5p hsa-miR-509-5p hsa-miR-5094 hsa-miR-510-3p hsa-miR-510-5p hsa-miR-512-3p hsa-miR-512-5p hsa-miR-513a-3p hsa-miR-513a-5p hsa-miR-513b-5p hsa-miR-513c-3p hsa-miR-514a-5p hsa-miR-515-3p hsa-miR-517-5p hsa-miR-5186 hsa-miR-5187-3p hsa-miR-5189-5p
hsa-miR-518b hsa-miR-518c-5p hsa-miR-518d-5p hsa-miR-518e-5p hsa-miR-518f-3p hsa-miR-518f-5p hsa-miR-5190 hsa-miR-5193 hsa-miR-5196-3p hsa-miR-5196-5p hsa-miR-5197-3p hsa-miR-519a-3p hsa-miR-519a-5p hsa-miR-519b-3p hsa-miR-519b-5p hsa-miR-519c-3p hsa-miR-519c-5p hsa-miR-519d-3p hsa-miR-519e-3p hsa-miR-520a-3p hsa-miR-520b-3p hsa-miR-520c-3p hsa-miR-520c-5p hsa-miR-520d-3p hsa-miR-520d-5p
hsa-miR-520e-3p hsa-miR-520f-3p hsa-miR-520f-5p hsa-miR-520g-3p hsa-miR-520g-5p hsa-miR-520h hsa-miR-522-3p hsa-miR-522-5p hsa-miR-523-5p hsa-miR-524-5p hsa-miR-526a-5p hsa-miR-526b-3p hsa-miR-532-3p hsa-miR-532-5p hsa-miR-541-3p hsa-miR-541-5p hsa-miR-542-3p hsa-miR-543 hsa-miR-544b hsa-miR-545-3p hsa-miR-545-5p hsa-miR-548a-5p hsa-miR-548aa hsa-miR-548ab hsa-miR-548ac
hsa-miR-548ad-5p hsa-miR-548ae-3p hsa-miR-548ae-5p hsa-miR-548ah-3p hsa-miR-548ah-5p hsa-miR-548aj-3p hsa-miR-548ak hsa-miR-548am-3p hsa-miR-548am-5p hsa-miR-548an hsa-miR-548ap-3p hsa-miR-548ap-5p hsa-miR-548aq-3p hsa-miR-548aq-5p hsa-miR-548ar-5p hsa-miR-548as-5p hsa-miR-548at-5p hsa-miR-548au-5p hsa-miR-548av-5p hsa-miR-548ay-5p hsa-miR-548az-5p hsa-miR-548b-3p hsa-miR-548b-5p hsa-miR-548bb-3p hsa-miR-548bb-5p
hsa-miR-548c-3p hsa-miR-548c-5p hsa-miR-548d-3p hsa-miR-548d-5p hsa-miR-548e-3p hsa-miR-548e-5p hsa-miR-548h-3p hsa-miR-548h-5p hsa-miR-548i hsa-miR-548j-3p hsa-miR-548j-5p hsa-miR-548k hsa-miR-548l hsa-miR-548m hsa-miR-548n hsa-miR-548o-5p hsa-miR-548t-3p hsa-miR-548t-5p hsa-miR-548u hsa-miR-548w hsa-miR-548x-3p hsa-miR-548y hsa-miR-548z hsa-miR-550a-3p hsa-miR-550b-3p
hsa-miR-551b-5p hsa-miR-552-3p hsa-miR-552-5p hsa-miR-555 hsa-miR-557 hsa-miR-5571-5p hsa-miR-5572 hsa-miR-558 hsa-miR-5580-3p hsa-miR-5581-3p hsa-miR-5581-5p hsa-miR-5582-3p hsa-miR-5582-5p hsa-miR-5583-5p hsa-miR-5584-5p hsa-miR-5585-3p hsa-miR-5586-3p hsa-miR-5586-5p hsa-miR-5587-5p hsa-miR-5589-5p hsa-miR-559 hsa-miR-5590-3p hsa-miR-5591-3p hsa-miR-561-5p hsa-miR-562
hsa-miR-564 hsa-miR-567 hsa-miR-568 hsa-miR-5680 hsa-miR-5681a hsa-miR-5681b hsa-miR-5682 hsa-miR-5683 hsa-miR-5685 hsa-miR-5688 hsa-miR-569 hsa-miR-5690 hsa-miR-5692a hsa-miR-5692b hsa-miR-5692c hsa-miR-5693 hsa-miR-5694 hsa-miR-5698 hsa-miR-570-3p hsa-miR-5700 hsa-miR-5703 hsa-miR-571 hsa-miR-572 hsa-miR-573 hsa-miR-574-3p
hsa-miR-574-5p hsa-miR-576-3p hsa-miR-576-5p hsa-miR-578 hsa-miR-5787 hsa-miR-579-3p hsa-miR-580-3p hsa-miR-580-5p hsa-miR-581 hsa-miR-582-5p hsa-miR-583 hsa-miR-584-3p hsa-miR-584-5p hsa-miR-585-3p hsa-miR-586 hsa-miR-589-3p hsa-miR-590-5p hsa-miR-595 hsa-miR-598-5p hsa-miR-601 hsa-miR-603 hsa-miR-605-3p hsa-miR-6072 hsa-miR-6074 hsa-miR-6077
hsa-miR-6079 hsa-miR-608 hsa-miR-6081 hsa-miR-6085 hsa-miR-6086 hsa-miR-6088 hsa-miR-6089 hsa-miR-612 hsa-miR-6124 hsa-miR-6127 hsa-miR-6128 hsa-miR-6129 hsa-miR-613 hsa-miR-6130 hsa-miR-6132 hsa-miR-6133 hsa-miR-6134 hsa-miR-615-3p hsa-miR-615-5p hsa-miR-616-5p hsa-miR-6165 hsa-miR-619-3p hsa-miR-619-5p hsa-miR-622 hsa-miR-624-3p
hsa-miR-624-5p hsa-miR-625-3p hsa-miR-625-5p hsa-miR-627-3p hsa-miR-628-3p hsa-miR-630 hsa-miR-631 hsa-miR-632 hsa-miR-633 hsa-miR-636 hsa-miR-637 hsa-miR-638 hsa-miR-639 hsa-miR-640 hsa-miR-641 hsa-miR-642a-3p hsa-miR-642a-5p hsa-miR-642b-3p hsa-miR-642b-5p hsa-miR-645 hsa-miR-646 hsa-miR-648 hsa-miR-6499-3p hsa-miR-650 hsa-miR-6500-5p
hsa-miR-6501-3p hsa-miR-6502-3p hsa-miR-6502-5p hsa-miR-6503-3p hsa-miR-6503-5p hsa-miR-6504-3p hsa-miR-6504-5p hsa-miR-6506-5p hsa-miR-6507-3p hsa-miR-6507-5p hsa-miR-6508-3p hsa-miR-651-3p hsa-miR-6510-5p hsa-miR-6511a-5p hsa-miR-6512-3p hsa-miR-6512-5p hsa-miR-6513-3p hsa-miR-6514-3p hsa-miR-6516-3p hsa-miR-6516-5p hsa-miR-652-3p hsa-miR-653-5p hsa-miR-654-3p hsa-miR-654-5p hsa-miR-655-3p
hsa-miR-655-5p hsa-miR-656-3p hsa-miR-657 hsa-miR-658 hsa-miR-660-3p hsa-miR-661 hsa-miR-663a hsa-miR-664b-3p hsa-miR-664b-5p hsa-miR-665 hsa-miR-668-3p hsa-miR-670-5p hsa-miR-671-5p hsa-miR-6715a-3p hsa-miR-6715b-5p hsa-miR-6716-5p hsa-miR-6720-5p hsa-miR-6721-5p hsa-miR-6722-3p hsa-miR-6727-3p hsa-miR-6728-3p hsa-miR-6729-3p hsa-miR-6730-5p hsa-miR-6731-5p hsa-miR-6732-5p
hsa-miR-6733-5p hsa-miR-6734-3p hsa-miR-6735-5p hsa-miR-6736-3p hsa-miR-6736-5p hsa-miR-6737-3p hsa-miR-6737-5p hsa-miR-6738-3p hsa-miR-6739-5p hsa-miR-6740-5p hsa-miR-6741-3p hsa-miR-6742-3p hsa-miR-6743-5p hsa-miR-6744-3p hsa-miR-6744-5p hsa-miR-6745 hsa-miR-6747-3p hsa-miR-6748-5p hsa-miR-6749-3p hsa-miR-6749-5p hsa-miR-675-5p hsa-miR-6750-5p hsa-miR-6752-3p hsa-miR-6752-5p hsa-miR-6753-3p
hsa-miR-6753-5p hsa-miR-6754-3p hsa-miR-6754-5p hsa-miR-6755-5p hsa-miR-6756-5p hsa-miR-6757-5p hsa-miR-6758-3p hsa-miR-6758-5p hsa-miR-6759-5p hsa-miR-6761-5p hsa-miR-6762-5p hsa-miR-6763-3p hsa-miR-6763-5p hsa-miR-6764-3p hsa-miR-6764-5p hsa-miR-6765-3p hsa-miR-6765-5p hsa-miR-6766-5p hsa-miR-6768-3p hsa-miR-6769a-5p hsa-miR-6769b-3p hsa-miR-6769b-5p hsa-miR-6770-3p hsa-miR-6770-5p hsa-miR-6771-3p
hsa-miR-6772-3p hsa-miR-6773-3p hsa-miR-6777-3p hsa-miR-6778-3p hsa-miR-6778-5p hsa-miR-6779-3p hsa-miR-6779-5p hsa-miR-6780a-3p hsa-miR-6780a-5p hsa-miR-6780b-5p hsa-miR-6783-3p hsa-miR-6783-5p hsa-miR-6785-5p hsa-miR-6786-3p hsa-miR-6786-5p hsa-miR-6787-3p hsa-miR-6787-5p hsa-miR-6788-5p hsa-miR-6789-3p hsa-miR-6789-5p hsa-miR-6790-3p hsa-miR-6790-5p hsa-miR-6791-3p hsa-miR-6791-5p hsa-miR-6792-3p
hsa-miR-6793-3p hsa-miR-6793-5p hsa-miR-6794-5p hsa-miR-6795-5p hsa-miR-6796-5p hsa-miR-6798-5p hsa-miR-6799-5p hsa-miR-6801-5p hsa-miR-6802-3p hsa-miR-6802-5p hsa-miR-6803-3p hsa-miR-6804-3p hsa-miR-6805-5p hsa-miR-6806-5p hsa-miR-6807-3p hsa-miR-6807-5p hsa-miR-6808-3p hsa-miR-6808-5p hsa-miR-6809-3p hsa-miR-6809-5p hsa-miR-6810-5p hsa-miR-6811-3p hsa-miR-6812-5p hsa-miR-6813-5p hsa-miR-6814-5p
hsa-miR-6815-3p hsa-miR-6815-5p hsa-miR-6816-5p hsa-miR-6817-3p hsa-miR-6817-5p hsa-miR-6818-5p hsa-miR-6819-3p hsa-miR-6819-5p hsa-miR-6821-3p hsa-miR-6822-5p hsa-miR-6824-3p hsa-miR-6825-5p hsa-miR-6826-3p hsa-miR-6826-5p hsa-miR-6827-3p hsa-miR-6827-5p hsa-miR-6828-3p hsa-miR-6829-3p hsa-miR-6829-5p hsa-miR-6830-5p hsa-miR-6831-5p hsa-miR-6832-3p hsa-miR-6832-5p hsa-miR-6833-3p hsa-miR-6833-5p
hsa-miR-6834-5p hsa-miR-6835-3p hsa-miR-6835-5p hsa-miR-6836-3p hsa-miR-6836-5p hsa-miR-6837-3p hsa-miR-6838-5p hsa-miR-6840-3p hsa-miR-6841-5p hsa-miR-6842-3p hsa-miR-6842-5p hsa-miR-6845-3p hsa-miR-6845-5p hsa-miR-6846-3p hsa-miR-6846-5p hsa-miR-6847-5p hsa-miR-6848-5p hsa-miR-6849-3p hsa-miR-6851-5p hsa-miR-6852-3p hsa-miR-6852-5p hsa-miR-6853-3p hsa-miR-6853-5p hsa-miR-6854-5p hsa-miR-6855-3p
hsa-miR-6855-5p hsa-miR-6856-5p hsa-miR-6857-3p hsa-miR-6857-5p hsa-miR-6858-5p hsa-miR-6859-3p hsa-miR-6859-5p hsa-miR-6860 hsa-miR-6862-5p hsa-miR-6864-3p hsa-miR-6864-5p hsa-miR-6865-5p hsa-miR-6866-3p hsa-miR-6866-5p hsa-miR-6867-3p hsa-miR-6867-5p hsa-miR-6869-5p hsa-miR-6870-3p hsa-miR-6871-3p hsa-miR-6872-3p hsa-miR-6873-3p hsa-miR-6873-5p hsa-miR-6874-5p hsa-miR-6875-3p hsa-miR-6875-5p
hsa-miR-6877-3p hsa-miR-6878-5p hsa-miR-6879-5p hsa-miR-6880-3p hsa-miR-6880-5p hsa-miR-6881-3p hsa-miR-6882-3p hsa-miR-6883-3p hsa-miR-6883-5p hsa-miR-6884-5p hsa-miR-6885-3p hsa-miR-6885-5p hsa-miR-6886-3p hsa-miR-6887-3p hsa-miR-6887-5p hsa-miR-6888-5p hsa-miR-6890-3p hsa-miR-6890-5p hsa-miR-6891-3p hsa-miR-6891-5p hsa-miR-6892-3p hsa-miR-6893-3p hsa-miR-6893-5p hsa-miR-6894-3p hsa-miR-6894-5p
hsa-miR-6895-5p hsa-miR-7-1-3p hsa-miR-7-2-3p hsa-miR-7-5p hsa-miR-708-3p hsa-miR-708-5p hsa-miR-7106-5p hsa-miR-7107-3p hsa-miR-7108-3p hsa-miR-7109-3p hsa-miR-7109-5p hsa-miR-7110-3p hsa-miR-7110-5p hsa-miR-7111-3p hsa-miR-7112-5p hsa-miR-7113-3p hsa-miR-7114-5p hsa-miR-7150 hsa-miR-7151-3p hsa-miR-7155-3p hsa-miR-7155-5p hsa-miR-7156-3p hsa-miR-7156-5p hsa-miR-7157-3p hsa-miR-7157-5p
hsa-miR-7158-3p hsa-miR-7160-5p hsa-miR-7161-5p hsa-miR-7162-3p hsa-miR-718 hsa-miR-744-5p hsa-miR-7515 hsa-miR-759 hsa-miR-760 hsa-miR-761 hsa-miR-764 hsa-miR-766-3p hsa-miR-767-3p hsa-miR-767-5p hsa-miR-769-3p hsa-miR-769-5p hsa-miR-7703 hsa-miR-7704 hsa-miR-7843-3p hsa-miR-7843-5p hsa-miR-7845-5p hsa-miR-7846-3p hsa-miR-7847-3p hsa-miR-7851-3p hsa-miR-7852-3p
hsa-miR-7853-5p hsa-miR-7854-3p hsa-miR-7856-5p hsa-miR-7973 hsa-miR-7974 hsa-miR-7976 hsa-miR-7977 hsa-miR-802 hsa-miR-8054 hsa-miR-8055 hsa-miR-8058 hsa-miR-8059 hsa-miR-8062 hsa-miR-8063 hsa-miR-8064 hsa-miR-8068 hsa-miR-8073 hsa-miR-8077 hsa-miR-8078 hsa-miR-8079 hsa-miR-8082 hsa-miR-8084 hsa-miR-8085 hsa-miR-8485 hsa-miR-873-3p
hsa-miR-873-5p hsa-miR-875-3p hsa-miR-876-3p hsa-miR-877-3p hsa-miR-877-5p hsa-miR-885-3p hsa-miR-885-5p hsa-miR-887-5p hsa-miR-889-3p hsa-miR-890 hsa-miR-891a-3p hsa-miR-892b hsa-miR-892c-3p hsa-miR-892c-5p hsa-miR-9-3p hsa-miR-9-5p hsa-miR-922 hsa-miR-924 hsa-miR-92a-3p hsa-miR-92b-3p hsa-miR-92b-5p hsa-miR-93-3p hsa-miR-93-5p hsa-miR-933 hsa-miR-935
hsa-miR-938 hsa-miR-939-3p hsa-miR-939-5p hsa-miR-940 hsa-miR-942-3p hsa-miR-942-5p hsa-miR-943 hsa-miR-944 hsa-miR-95-3p hsa-miR-95-5p hsa-miR-9500 hsa-miR-96-3p hsa-miR-96-5p hsa-miR-98-3p hsa-miR-98-5p hsa-miR-99a-5p

microRNA set: Renal cell carcinoma
